# negative regulation of intracellular steroid hormone receptor signaling pathway

Organism: Sus scrofa
Source: Gene Ontology annotations
Aspect: biological process
Evidence codes: IEA electronic annotation; ISS sequence or structural similarity

Any process that stops, prevents, or reduces the frequency, rate or extent of the activity of any intracellular steroid hormone receptor signaling pathway.

Genes annotated directly (3):
- CALR (calreticulin): involved in, IEA
- NR0B1 (nuclear receptor subfamily 0 group B member 1): involved in, IEA; ISS
- RHOA (ras homolog family member A): involved in, ISS

Further genes annotated to more specific terms (25):
- BRCA1 (BRCA1 DNA repair associated)
- CDK12 (cyclin dependent kinase 12)
- CNOT1 (CCR4-NOT transcription complex subunit 1)
- CNOT9 (CCR4-NOT transcription complex subunit 9)
- CRY1 (cryptochrome circadian regulator 1)
- CRY2 (cryptochrome circadian regulator 2)
- DAB2 (DAB adaptor protein 2)
- FOXH1 (forkhead box H1)
- HEYL (hes related family bHLH transcription factor with YRPW motif like)
- KANK2 (KN motif and ankyrin repeat domains 2)
- LBH (LBH regulator of Wnt signaling pathway)
- NCOR1 (nuclear receptor corepressor 1)
- NCOR2 (nuclear receptor corepressor 2)
- NODAL (nodal growth differentiation factor)
- PER1 (period circadian regulator 1)
- PHB1 (prohibitin 1)
- PIAS2 (protein inhibitor of activated STAT 2)
- SFRP1 (secreted frizzled related protein 1)
- SMARCA4 (SWI/SNF related, matrix associated, actin dependent regulator of chromatin, subfamily a, member 4)
- TCF21 (transcription factor 21)
- TCF7L2 (transcription factor 7 like 2)
- TP63 (tumor protein p63)
- VPS18 (VPS18 core subunit of CORVET and HOPS complexes)
- ZBTB7A (zinc finger and BTB domain containing 7A)
- ZNF366 (zinc finger protein 366)

Identifier: GO:0033144
Parent terms: is a regulation of intracellular steroid hormone receptor signaling pathway; is a negative regulation of intracellular signal transduction
Regulates: negatively regulates nuclear receptor-mediated steroid hormone signaling pathway
Child terms with annotated genes: negative regulation of intracellular estrogen receptor signaling pathway (9); negative regulation of androgen receptor signaling pathway (13); negative regulation of nuclear receptor-mediated glucocorticoid signaling pathway (4)
